# endosome membrane

Organism: Bos taurus
Source: Gene Ontology annotations
Aspect: cellular component
Evidence codes: EXP inferred from experiment; IBA biological aspect of ancestor; IEA electronic annotation; ISS sequence or structural similarity

The lipid bilayer surrounding an endosome.

Genes annotated directly (12):
- ACAP1 (ArfGAP with coiled-coil, ankyrin repeat and PH domains 1): located in, IEA | is active in, IBA
- AP3D1 (adaptor related protein complex 3 subunit delta 1): located in, IEA | is active in, IBA
- EHD1 (EH domain containing 1): located in, ISS
- RILP (Rab interacting lysosomal protein): is active in, IEA
- SLC11A1 (solute carrier family 11 member 1): located in, IEA | is active in, IBA
- SNX1 (sorting nexin 1): is active in, IBA | located in, IEA; ISS
- SNX2 (sorting nexin 2): is active in, IBA | located in, IEA; ISS
- SNX3 (sorting nexin 3): located in, ISS
- TICAM1 (TIR domain containing adaptor molecule 1): is active in, IEA
- TMEM108 (transmembrane protein 108): is active in, IBA | located in, ISS; IEA
- VAC14 (VAC14 component of PIKFYVE complex): is active in, IBA | located in, ISS; IEA
- WDR44 (WD repeat domain 44): is active in, IBA; IEA | located in, EXP PMID:10077598; IEA

Genes annotated directly: located in, IEA (99):
LOC782367, VTA1, CD164, PIKFYVE, DTNBP1, EGFR, G3X693, TAB2, WDR81, SLC15A3, VPS35, CD1B, LAMP2, CHMP4C, TMEM165, GRB14, CD1B5, KIF13A, VPS25, ATP6V0A2, TFRC, FIG4, STEAP4, SPPL2B, VPS4A,
SNX10, VPS4B, CLCN5, SLC48A1, VPS41, ZDHHC1, FZD7, SLC9B2, CD1E, VPS13A, LOC512286, LITAFD, VPS53, APPL2, RNF167, ABCA2, TPCN1, CTSD, MRC1, PIP5K1C, CHMP4A, CHMP6, RET, ARHGAP26, MCOLN2,
LOC788175, DCSTAMP, VPS37B, NTRK2, MCOLN3, SNX16, LOC613985, ERBB2, SLC15A4, MCOLN1, HTR4, ABCC5, GPR61, SNF8, SPHK1, VPS16, SNX13, MITD1, RHOBTB2, CHMP4B, RAB23, PRAF2, FFAR4, LEPROT, ACAP3,
CD1D, TYRP1, LOC781726, SNX17, RHOB, CHMP1B, TPCN2, EHD4, ANKFY1, CLCN6, F1MFJ1, SLC30A2, SORT1, ACAP2, CD1A, CC2D1B, NCF4, LITAF, VPS45, STEAP2, STEAP3, BECN1, RHOBTB1, FCGRT

Genes annotated directly: is active in, IBA (7):
- SLC66A2 (solute carrier family 66 member 2)
- LOC112441543 (natural resistance-associated macrophage protein 2-like)
- ABHD17C (abhydrolase domain containing 17C, depalmitoylase)
- RAB15 (RAB15, member RAS oncogene family)
- SLC11A2 (solute carrier family 11 member 2)
- DNAJC13 (DnaJ heat shock protein family (Hsp40) member C13)
- KCTD11 (potassium channel tetramerization domain containing 11)

Genes annotated directly: located in, IEA; ISS (6):
RAB8B, IGF2R, ITM2B, TMEM175, CPTP, TLR3

Genes annotated directly: located in, ISS; IEA (35):
- DIO3 (iodothyronine deiodinase 3)
- MARCHF2 (membrane associated ring-CH-type finger 2)
- COMMD1 (copper metabolism domain containing 1)
- FURIN (furin, paired basic amino acid cleaving enzyme)
- TMEM151A (transmembrane protein 151A)
- ANXA1 (annexin A1)
- NCDN (neurochondrin)
- TMEM150B (transmembrane protein 150B)
- UBE2D3 (ubiquitin conjugating enzyme E2 D3)
- WDR91 (WD repeat domain 91)
- RAB5A (RAB5A, member RAS oncogene family)
- TMEM45B (transmembrane protein 45B)
- SLC30A4 (solute carrier family 30 member 4)
- RAB8A (RAB8A, member RAS oncogene family)
- SLC46A1 (solute carrier family 46 member 1)
- AQP4 (aquaporin 4)
- VPS29 (VPS29 retromer complex component)
- SLC6A4 (solute carrier family 6 member 4)
- ATP8A2 (ATPase, aminophospholipid transporter, class I, type 8A, member 2)
- TASL (TLR adaptor interacting with endolysosomal SLC15A4)
- MTMR2 (myotubularin related protein 2)
- MICAL1 (microtubule associated monooxygenase, calponin and LIM domain containing 1)
- LAPTM4B (lysosomal protein transmembrane 4 beta)
- RABEPK (Rab9 effector protein with kelch motifs)
- LAMP5 (lysosomal associated membrane protein family member 5)
- VPS26A (VPS26, retromer complex component A)
- THSD1 (thrombospondin type 1 domain containing 1)
- ARHGAP10 (Rho GTPase activating protein 10)
- RAB11A (RAB11A, member RAS oncogene family)
- RHOV (ras homolog family member V)
- LAMP1 (lysosomal associated membrane protein 1)
- NSG2 (neuronal vesicle trafficking associated 2)
- ATP6AP2 (ATPase H+ transporting accessory protein 2)
- RAB7A (RAB7A, member RAS oncogene family)
- PLD3 (phospholipase D family member 3)

Genes annotated directly: is active in, IBA | located in, IEA (4):
- TBC1D5 (TBC1 domain family member 5)
- PLEKHM2 (pleckstrin homology and RUN domain containing M2)
- REP15 (RAB15 effector protein)
- ABHD17A (abhydrolase domain containing 17A, depalmitoylase)

Further genes annotated to more specific terms (221):
LOC132345653 RAB4A ITCH DIAPH3 SCAMP3 CD300LG HPS6 LOC112447392 SNX4 KCNK6 ATP13A3 ZFYVE28 LOC786363 EPHA4 SLC26A7 NDRG1 SNX20 UBXN6 MVB12A RAB39A ARL8B TECPR1 F1MY67 TMEM63A SNX21
STAM VAMP3 TMEM63B SLC38A9 INPP4A PIP4P1 OR51E2 PI4K2B MVB12B RAP2B SLC30A10 AP5M1 TMEM184A ATP11C FCMR RAB11B SLC39A14 WASHC2C MICALL1 PPP1R21 SLC30A3 G5E5G7 UBAP1 MAPKAP1 SNX30
LAMTOR1 CHMP2B F1MUR8 TMEM59 SLC9A7 SLC36A2 CD274 NSG1 NTRK1 EPHB1 SNX7 VPS37A RAB11FIP5 ZFYVE27 VPS11 SNX27 EEA1 NOTCH1 MARCHF1 ATP11B SPPL2A CFTR ATP13A5 KIF16B SNX8
LOC787679 CYB561A3 ABCA5 BOLA-DRB2 TLR9 TMEM207 CHMP5 BOLA-DRB3 SLC31A1 ATP13A4 HGS STX11 RAB11FIP4 NAPEPLD ATP7A ATG9A EPHA8 BAIAP3 LEPROTL1 ZFYVE16 B2M ZDHHC2 VTI1B BOLA-DQB1 RAB4B
VPS37C PML BOLA-DMB RMC1 SORCS2 MR1 SORL1 RAB5C NPC1 PDLIM4 ENTREP1 SLC29A3 ZFYVE9 LOC512464 RAB11FIP2 NEU3 SPAAR CLVS2 MKLN1 A0ABI0NSB2 VPS36 AKAP5 TMEM106B VOPP1 STING1
SNX19 BOLA-DRA DAGLA ARF6 RAC1 CD63 A0AAA9S9I6 LOC112441535 VPS37D RAB11FIP3 SLC35D3 BOLA-DQA2 ATP9A SLC9A3 CLIP3 PLPP2 SH3GL1 CHMP3 ABCA7 VAMP8 LAMTOR2 RAB44 PSEN1 ARL8A GGA2
VAMP7 MON2 PSEN2 DYSF TMEM163 ATP10B A0A3Q1LT19 STOML1 TMEM50B SCAMP4 GGA3 MMGT1 RNF13 TMEM9 SLC1A1 SLC9A5 RAB5B UBAP1L SLC31A2 LAPTM4A ABCB11 SYNDIG1 TMEM9B SLC39A4 STX7
MREG OSBPL6 SCAMP2 PLD1 ABHD6 LAMTOR3 A0A3Q1NMV1 CDIP1 TCAP VAMP4 LLGL1 CLVS1 PMEL VPS28 RAP2A G5E5T5 LDLRAD4 WASHC1 KCNH1 VPS33B GPNMB GGA1 INPP5B CLCN3 RAB13
OCRL PIP4P2 SNX5 DOP1B MYOF RAB12 BOLA-DOA SLC9A9 VPS33A ABHD17B RAB17 PMEPA1 ATP13A2 RAB21 SCAMP5 TSPAN15 RUFY1 MARCHF8 MARCHF3 STAM2 RAP2C

Identifier: GO:0010008
Synonyms: endosomal membrane
Parent terms: is a cytoplasmic vesicle membrane; is a bounding membrane of organelle; part of endosome
Child terms with annotated genes: ESCRT I complex (11); ESCRT II complex (3); ESCRT III complex (6); cytoplasmic side of endosome membrane (5); extrinsic component of endosome membrane (1); early endosome membrane (130); late endosome membrane (126); Vps55/Vps68 complex (3); endolysosome membrane (5); recycling endosome membrane (65); postsynaptic endosome membrane (2); presynaptic endosome membrane (1)
